# Abnormal electrocardiogram [ECG] [EKG]

Organism: Homo sapiens
Source: Enrichr library PheWeb 2019
Set type: genes mapped to variants associated with a trait
Resource: http://pheweb.sph.umich.edu/

Genes (29):
SOX3, CNTNAP2, DUSP22, GSG1L, DNAH9, EPHX1, SIGLECL1, FAM78A, RAB3B, LVRN, AP3S1, AL162389.1, TRPC7, ZNF91, RREB1, ZFYVE9, ORC1, ATXN7L1, WWOX, GADL1, RFC3, TDP2, TLE1, NRXN3, CC2D1B,
TUT4, ZNF507, VGLL4, ANO3
